Gene list: Wells syndrome
Species: Homo sapiens
Database: Enrichr library Rare Diseases GeneRIF ARCHS4 Predictions
Set type: genes associated with a disease
Resource: https://www.ncbi.nlm.nih.gov/gene/about-generif

Genes (200):
ABTB1 AC018755.18 ACSL1 ADA2 ADAM8 ADCY7 ADGRE2 ADGRE5 ALOX5 AOAH AP5B1 APOBEC3A APOBR AQP9 ARAP1 ARHGAP25 ARHGAP27 ARHGAP30 ARHGAP4 ARHGAP45 ARHGAP9 ARRB2 ATG16L2 BCL3 BCL6
C19orf38 C5AR1 CASP5 CCDC88B CCR1 CD300E CD300LB CD4 CD53 CDC42SE1 CEACAM3 CEBPB CFP CHST15 CLEC12A CLEC4E CLEC7A CORO1A COTL1 CSF2RB CTSS CXCR1 CYBA CYTH1 CYTH4
DOCK2 DOK3 DPEP2 EFHD2 EHBP1L1 EHD1 ELF4 ELL EMILIN2 EVI2B FCGR2C FCN1 FGR FMNL1 FOSL2 FPR1 FPR2 FRAT1 GBP2 GLT1D1 GMIP GNAI2 GPSM3 GRK2 HCAR2
HCK HCLS1 HK3 HLA-A HLA-B HLA-E HRH2 ICAM3 IFNGR2 IL10RA IL17RA IL6R IRAK3 IRF1 ITGAX KDM6B LAPTM5 LCP1 LCP2 LGALS9 LILRA1 LILRA2 LILRA5 LILRA6 LILRB1
LILRB2 LILRB3 LIMK2 LIPN LITAF LRRC25 LSP1 LYN MAN2B1 MCL1 MGAT1 MPEG1 MX2 MXD1 MYD88 MYO1F MYO1G MYO9B NADK NAMPT NBEAL2 NCF1 NCF1B NCF1C NCF2
NCF4 NFAM1 NFKB2 NINJ1 NOD2 OGFR OSCAR P2RY13 PARVG PIK3AP1 PIK3CD PIK3R5 PILRA PLBD1 PLCB2 PLEKHO2 PPP1R18 PRKCD PSTPIP1 PTAFR PTGS2 PTPN6 PTPRE R3HDM4 RASGRP4
RASSF5 RELT RHOG RIN3 RNF149 RNF19B RPS6KA1 SBNO2 SECTM1 SH3BP1 SHKBP1 SIGLEC14 SIGLEC5 SIGLEC9 SIRPA SIRPB1 SIRPB2 SLC11A1 SLC15A3 SLC43A2 SMAP2 SPI1 STAT6 STK40 STX11
STXBP2 TAP1 TBXAS1 TCIRG1 TGFB1 THEMIS2 TLR2 TLR4 TLR8 TMEM127 TNFAIP2 TNFRSF10C TNFRSF1B TNIP1 TREM1 TRIM25 TYMP UNC93B1 VASP VAV1 VSIR WAS WIPF1 ZC3H12A ZDHHC18
